Relations of Homo sapiens PPM1B in MSigDB transcription factor motif sets, through Pathway Commons

PPM1B has its expression controlled by CEBPB; ESRRA; FOXJ2; FOXO1; FOXO4; HMGA1; MEF2A; NR3C1; PAX4; PCBP1; PITX2; POU3F2; SOX5; STAT6; ZBTB18; ZEB1.